# Chikungunya

Organism: Homo sapiens
Source: Harmonizome dataset DISEASES Text-mining Gene-Disease Association Evidence Scores 2025
Set type: disease
Association: gene-disease associations from automated text-mining of biomedical literature
Measurement: association by text-mining

A viral infectious disease that results_in infection located_in joint, has_material_basis_in Chikungunya virus, which is transmitted_by Aedes mosquito bite. The infection has_symptom fever, has_symptom arthralgia, and has_symptom maculopapular rash. (Human Disease Ontology, DOID_0050012)

Genes (356):
SH2D3A PRSS57 SH2D3C MXRA8 SENP8 ERVW-1 IFNA1 ACE2 IFNAR1 KDR IL6 IFNG CD4 IFNB1 FURIN TLR3 RPS17 TNF CD8A IRF3 CD209 ERF IFIH1 IL1B CXCL10
ERVFRD-1 ERV3-1 MAVS IL10 RPS7 KLRC2 CCL2 ISG15 IRF7 CRP ALB G3BP1 CCL5 TLR7 IFIT1 HPGDS ZNF883 CXCL8 IL2 STAT2 NTPCR RSAD2 CCL3 BST2 TMPRSS2
CSF2 GATB CCL4 GPT IL4 IFNA2 IL17A ITIH4 STAT1 EIF2AK2 GLIPR2 XRN1 PPP1CA CTRL DHX58 TLR8 IL1A AXL CXCL9 OAS1 MX1 IFITM3 IL18 CCR5 IMPDH2
TBK1 IL15 AGO2 CGAS OAS3 IL7 PIWIL4 NPC1 CLEC4M IFNA17 PIWIL1 ICAM3 NFKB1 TBL1X LAMP1 TLR9 TLR4 IFIT2 IFNA4 OAS2 FCGR3A TYRO3 MYD88 KLRD1 IL5
CSF3 AAK1 CASP1 ZC3HAV1 ACE G3BP2 EIF4A2 GPR161 IL13 GTPBP1 ACHE EIF4A1 PGLYRP1 GAK FCGR3B IFNA14 IFNA6 TLR2 PRF1 IFNA5 IFNA7 TRIM5 CTSL IFNA10 IFNA21
IFNA16 IFNA8 HLA-A IFNA13 IFNL1 ACTB LEO1 BECN1 DNAJC5 RNGTT IRF1 F2 ISG20 ADCY4 DBT JUN MX2 ENPEP KLRC1 CCL11 PXDN HLA-E PXDNL CTRB2 DICER1
CALCOCO2 POLR2A CTRB1 RNASEL HLA-B GP2 B3GAT1 F3 PI4KB IFI16 GAPDH OASL RPL32 NLRP3 MYOM2 HLA-DRB1 IFIT3 RAB5A CXCL11 CLEC5A MTOR IRF9 ANKRD49 GZMB KIR3DL1
AIM2 SLCO6A1 MPG RAG1 DNAH8 GPT2 AGO1 HLA-C IL9 TGFB1 CASP3 HSPA4 HERC5 IFT81 CD69 PYDC1 ADAR CD300A SAMHD1 C6orf15 KRT76 CCL7 AKT1 ASZ1 KIR2DL1
KIF22 EIF4G1 ITGAM LDLRAD3 MAPRE3 ITGAX LGALS4 HCFC2 AGO3 NUTF2 PIK3C2A GOLPH3 LTF CTSB IFITM1 ZBTB22 CTSS DPP4 PTPRC TRIM25 KIR2DL3 JAK1 ATG5 CXCL1 CD86
RTP4 DNAAF2 NCR1 GABARAPL2 ADCY10 ICAM1 HSPD1 CCL8 FCGR2A C3 PARP10 NCAM1 PARP12 NCR3 CD46 INS NCR2 IFI6 HSPA8 TRAF6 SENP3 SENP7 MTX3 HSPA5 UBA7
CD19 ATG12 IL2RA BSG FEZ2 LINS1 TLR1 PDXP CD80 HSP90AA1 EIF4E PPIG IL3 GYPC PARP14 TMPRSS11D ADCY5 GAS6 HSP90AB1 GABARAPL1 DDX3X CD40LG KLRK1 FHL1 IFNAR2
PPIA MBL2 DROSHA FCER1G SNX5 NUP50 PIK3CG USP18 HLA-DQB1 CYP3A4 FUZ SENP6 ANPEP TPCN2 PIK3CB CCR2 DDX60 IRAK1 CRY1 APOBEC3G IL22 PIK3CD EEF1A1 CXCR3 CKM
JMJD6 ADA CBS SQSTM1 CD40 IRF5 IKBKE PIK3CA CKMT2 CKMT1B TICAM1 CKB CNIH1 IFNE IL16 COL20A1 PARS2 AFF2 RIOK3 STING1 MARCO PHB2 CD200 FCGR1A TP53
MACROD2 CXCR4 ATG16L1 AGT PHGDH EPS15 SIGLEC1 SLC15A3 TIMD4 NPC2 EIF2S1 PABPC1 VWF MPO RPL8 PEX19 HP PIK3C3 SCP2 PRTN3 CTLA4 BCL2 B4GALT7 LVRN RPS6
APOBEC3A CCR7 ATF6 CRY2 ULK1 MACROD1
